Set: Peroxisomal lipid metabolism
Species: Homo sapiens
Database: Harmonizome dataset Reactome Pathways 2024
Link: https://reactome.org/PathwayBrowser/#/R-HSA-390918
Set type: pathway
Association: protein-pathway associations from curated pathways
Measurement: association by literature curation

Genes (28):
- ABCD1 (ATP binding cassette subfamily D member 1)
- ACAA1 (acetyl-CoA acyltransferase 1)
- ACBD4 (acyl-CoA binding domain containing 4)
- ACBD5 (acyl-CoA binding domain containing 5)
- ACOT4 (acyl-CoA thioesterase 4)
- ACOT8 (acyl-CoA thioesterase 8)
- ACOX1 (acyl-CoA oxidase 1)
- ACOX2 (acyl-CoA oxidase 2)
- ACOX3 (acyl-CoA oxidase 3, pristanoyl)
- ACOXL (acyl-CoA oxidase like)
- ALDH3A2 (aldehyde dehydrogenase 3 family member A2)
- AMACR (alpha-methylacyl-CoA racemase)
- CRAT (carnitine O-acetyltransferase)
- CROT (carnitine O-octanoyltransferase)
- DECR2 (2,4-dienoyl-CoA reductase 2)
- ECI2 (enoyl-CoA delta isomerase 2)
- EHHADH (enoyl-CoA hydratase and 3-hydroxyacyl CoA dehydrogenase)
- HACL1 (2-hydroxyacyl-CoA lyase 1)
- HAO2 (hydroxyacid oxidase 2)
- HSD17B4 (hydroxysteroid 17-beta dehydrogenase 4)
- MLYCD (malonyl-CoA decarboxylase)
- NUDT19 (nudix hydrolase 19)
- NUDT7 (nudix hydrolase 7)
- PECR (peroxisomal trans-2-enoyl-CoA reductase)
- PHYH (phytanoyl-CoA 2-hydroxylase)
- SCP2 (sterol carrier protein 2)
- SLC25A17 (solute carrier family 25 member 17)
- SLC27A2 (solute carrier family 27 member 2)
